# Proliferative cell, Fetal kidney

Organism: Homo sapiens
Source: CellMarker 2.0
Tissue: Fetal kidney
Condition: normal

Marker genes (4):
- SNRPD2 (small nuclear ribonucleoprotein D2 polypeptide): experiment (PMID 30789893)
- RPS3A (ribosomal protein S3A): experiment (PMID 30789893)
- RPL35 (ribosomal protein L35): experiment (PMID 30789893)
- RPL22 (ribosomal protein L22): experiment (PMID 30789893)

Papers: Single-cell transcriptomics reveals gene expression dynamics of human fetal kidney development. PLoS biology 2019 (PMID 30789893)
